Pyramidal cells
Mus musculus, PanglaoDB

Organ: Brain
Germ layer: Ectoderm

Canonical markers (27):
Satb2, Kcnb1, Grm1, Nr4a2, Kcnd3, Emx1, Calb1, Ager, Kcnq3, Grm5, Kcnn4, Dab1, Ccm2, Pcp4, Oxtr, Cck, Pde2a, Map2, Synpr, Adrb2, Kcnd2, Kcnq2, Grin2d, Ywhaz, Rtn4,
Kcnb2, Spink8

Other markers (8):
Dlg4 Tbr1 Pou3f1 Camk2a Fezf2 Gria3 Nrgn Cd3e
